# herpes zoster

Organism: Mus musculus
Source: Alliance of Genome Resources disease annotations
Evidence codes: IEA electronic annotation

A viral infectious disease that results in infection located in nerve fiber, has material basis in Human herpesvirus 3 (Varicellovirus humanalpha3), which reactivates after appearing as chickenpox in childhood. The virus is transmitted by direct contact with the rash, which can develop into chickenpox in newly-infected individuals. The infection has symptom rash which is followed by blisters, has symptom headache, has symptom fever, has symptom malaise, has symptom itching, has symptom burning pain, and has symptom paresthesia.

Associated genes (5):
- Il2 (interleukin 2): marker via orthology, IEA based on IL2 (Hsa)
- Tnf (tumor necrosis factor): marker via orthology, IEA based on TNF (Hsa)
- Il4 (interleukin 4): marker via orthology, IEA based on IL4 (Hsa)
- Il10 (interleukin 10): marker via orthology, IEA based on IL10 (Hsa)
- F2 (coagulation factor II): implicated via orthology, IEA based on F2 (Hsa)

Identifier: DOID:8536
Synonyms: herpes zona; shingles; zona; zoster
Parent terms: is a nervous system disease; is a Varicella Zoster infection
